# CEBPB (CCAAT enhancer binding protein beta)

Organism: Homo sapiens
Source: TFLink, small-scale evidence

Targets (128):
- ABCB1 (ATP binding cassette subfamily B member 1): chromatin immunoprecipitation assay, inferred by curator [GTRD, IntAct_via_DoRothEA, TFactS_via_DoRothea, TRED, TRRUST]; PMID 24234451, 15044620, 22761861, 27924024, 17202159, 9040943 and 1 more
- ABCC2 (ATP binding cassette subfamily C member 2): chromatin immunoprecipitation assay, inferred by curator [GTRD, ReMap, TRED]; PMID 29126285, 27924024, 17202159
- ADH1A (alcohol dehydrogenase 1A (class I), alpha polypeptide): inferred by curator [TFactS_via_DoRothea]; PMID 22761861, 1620113
- ADH1B (alcohol dehydrogenase 1B (class I), beta polypeptide): chromatin immunoprecipitation assay, inferred by curator [GTRD, ReMap, TFactS_via_DoRothea]; PMID 22761861, 29126285, 27924024, 1620113
- ADH1C (alcohol dehydrogenase 1C (class I), gamma polypeptide): inferred by curator [TFactS_via_DoRothea]; PMID 22761861, 1620113
- ADH6 (alcohol dehydrogenase 6 (class V)): chromatin immunoprecipitation assay, inferred by curator [GTRD, TRED]; PMID 27924024, 17202159
- ADM (adrenomedullin): chromatin immunoprecipitation assay, inferred by curator [GTRD, ReMap, TRED, TRRUST]; PMID 29126285, 12630823, 9480831, 27924024, 17202159, 29087512
- AFP (alpha fetoprotein): chromatin immunoprecipitation assay, inferred by curator [GTRD, ReMap, TRED]; PMID 29126285, 27924024, 17202159
- AKR1C1 (aldo-keto reductase family 1 member C1): chromatin immunoprecipitation assay, inferred by curator [GTRD, TRED]; PMID 27924024, 17202159
- ALB (albumin): chromatin immunoprecipitation assay, inferred by curator [GTRD, ReMap, TRED, TRRUST]; PMID 29126285, 10542249, 27924024, 17202159, 29087512
- ALDH1A1 (aldehyde dehydrogenase 1 family member A1): chromatin immunoprecipitation assay, inferred by curator [GTRD, IntAct_via_DoRothEA, ReMap]; PMID 24043631, 29126285, 27924024, 24234451
- ALOX5AP (arachidonate 5-lipoxygenase activating protein): chromatin immunoprecipitation assay, electrophoretic mobility shift assay, inferred by curator [GTRD, HTRI, ReMap]; PMID 27924024, 12571239, 29126285, 22900683
- AMACR (alpha-methylacyl-CoA racemase): chromatin immunoprecipitation assay, inferred by curator [GTRD, ORegAnno, ReMap]; PMID 15755877, 29126285, 27924024, 26578589
- ASNS (asparagine synthetase (glutamine-hydrolyzing)): chromatin immunoprecipitation assay, inferred by curator [GTRD, HTRI, ReMap, TRRUST]; PMID 15385533, 29126285, 18840095, 27924024, 29087512, 22900683
- ATF3 (activating transcription factor 3): chromatin immunoprecipitation assay, inferred by curator [FANTOM4_via_DoRothEA, GTRD]; PMID 27924024, 16989641, 20211142
- BCL2L1 (BCL2 like 1): chromatin immunoprecipitation assay, electrophoretic mobility shift assay, inferred by curator [GTRD, HTRI, ReMap, TRRUST]; PMID 29126285, 19043455, 27924024, 29087512, 22900683
- C1QTNF3 (C1q and TNF related 3): chromatin immunoprecipitation assay, inferred by curator [GTRD, ORegAnno, ReMap]; PMID 15755877, 29126285, 27924024, 26578589
- CCL1 (C-C motif chemokine ligand 1): electrophoretic mobility shift assay, inferred by curator [HTRI]; PMID 16864713, 22900683
- CCL11 (C-C motif chemokine ligand 11): inferred by curator [TRED]; PMID 17202159
- CCL3 (C-C motif chemokine ligand 3): chromatin immunoprecipitation assay, inferred by curator [GTRD, IntAct_via_DoRothEA, ReMap]; PMID 27924024, 29126285, 20702408, 24234451
- CCL5 (C-C motif chemokine ligand 5): chromatin immunoprecipitation assay, inferred by curator [GTRD, ReMap, TRED]; PMID 29126285, 27924024, 17202159
- CD14 (CD14 molecule): chromatin immunoprecipitation assay, inferred by curator [GTRD, ReMap, TRED]; PMID 29126285, 27924024, 17202159
- CD19 (CD19 molecule): chromatin immunoprecipitation assay, inferred by curator [GTRD, TRED]; PMID 27924024, 17202159
- CDH13 (cadherin 13): chromatin immunoprecipitation assay, inferred by curator [GTRD, ReMap, TRED]; PMID 29126285, 27924024, 17202159
- CDKN1A (cyclin dependent kinase inhibitor 1A): chromatin immunoprecipitation assay, inferred by curator [GTRD, ReMap, TRRUST]; PMID 29087512, 15041706, 29126285, 27924024
- CELF1 (CUGBP Elav-like family member 1): chromatin immunoprecipitation assay, inferred by curator [GTRD, ReMap, TRED]; PMID 29126285, 27924024, 17202159
- CETP (cholesteryl ester transfer protein): chromatin immunoprecipitation assay, inferred by curator [GTRD, ReMap, TRED]; PMID 29126285, 27924024, 17202159
- CHAT (choline O-acetyltransferase): chromatin immunoprecipitation assay, inferred by curator [ReMap, TRED]; PMID 29126285, 17202159
- COPS5 (COP9 signalosome subunit 5): chromatin immunoprecipitation assay, inferred by curator [GTRD, IntAct_via_DoRothEA, ReMap]; PMID 21689417, 29126285, 27924024, 24234451
- CR2 (complement C3d receptor 2): chromatin immunoprecipitation assay, inferred by curator [GTRD, TRRUST]; PMID 19487031, 29087512, 27924024
- CRH (corticotropin releasing hormone): chromatin immunoprecipitation assay, inferred by curator [ReMap, TRED]; PMID 29126285, 17202159
- CRP (C-reactive protein): chromatin immunoprecipitation assay, inferred by curator [GTRD, HTRI, TRRUST]; PMID 18684932, 12667216, 27924024, 29087512, 22900683, 23361365
- CSF3R (colony stimulating factor 3 receptor): chromatin immunoprecipitation assay, inferred by curator [GTRD, ReMap, TRED, TRRUST]; PMID 29126285, 27924024, 17202159, 29087512, 10453008
- CSH1 (chorionic somatomammotropin hormone 1): inferred by curator [TRRUST]; PMID 10855690, 29087512
- CSH2 (chorionic somatomammotropin hormone 2): electrophoretic mobility shift assay, inferred by curator [HTRI, TRRUST]; PMID 10855690, 29087512, 22900683
- CSRP1 (cysteine and glycine rich protein 1): chromatin immunoprecipitation assay, inferred by curator [GTRD, ReMap, TRED, TRRUST]; PMID 29126285, 27924024, 17202159, 29087512, 14522018
- CXCL8 (C-X-C motif chemokine ligand 8): chromatin immunoprecipitation assay, inferred by curator [GTRD, HTRI, IntAct_via_DoRothEA, ReMap, TRED, TRRUST]; PMID 29126285, 15688424, 24234451, 16818736, 15085176, 11120852 and 5 more
- CYP11A1 (cytochrome P450 family 11 subfamily A member 1): chromatin immunoprecipitation assay, inferred by curator [GTRD, IntAct_via_DoRothEA, ReMap]; PMID 27924024, 29126285, 24635384, 24234451
- CYP19A1 (cytochrome P450 family 19 subfamily A member 1): chromatin immunoprecipitation assay, inferred by curator [GTRD, HTRI, TRED, TRRUST]; PMID 18182446, 7635140, 11994385, 27924024, 8603036, 17202159 and 2 more
- DAPK1 (death associated protein kinase 1): chromatin immunoprecipitation assay, inferred by curator [GTRD, TRRUST]; PMID 19521987, 29087512, 27924024
- DDIT3 (DNA damage inducible transcript 3): chromatin immunoprecipitation assay, inferred by curator [GTRD, ReMap, TRRUST]; PMID 29087512, 29126285, 27924024, 16757577
- DLC1 (DLC1 Rho GTPase activating protein): chromatin immunoprecipitation assay, inferred by curator [GTRD, TRED]; PMID 27924024, 17202159
- DLX3 (distal-less homeobox 3): chromatin immunoprecipitation assay, inferred by curator [FANTOM4_via_DoRothEA, GTRD, ReMap]; PMID 14670999, 29126285, 27924024, 20211142
- DUSP1 (dual specificity phosphatase 1): chromatin immunoprecipitation assay, electrophoretic mobility shift assay, inferred by curator [GTRD, HTRI, ReMap]; PMID 18682532, 27924024, 29126285, 22900683
- ELN (elastin): chromatin immunoprecipitation assay, inferred by curator [GTRD, ReMap, TRED]; PMID 29126285, 27924024, 17202159
- F3 (coagulation factor III, tissue factor): chromatin immunoprecipitation assay, inferred by curator [GTRD, ReMap, TRED]; PMID 29126285, 27924024, 17202159
- F8 (coagulation factor VIII): chromatin immunoprecipitation assay, inferred by curator [GTRD, ReMap, TRED, TRRUST]; PMID 29126285, 10959692, 27924024, 17202159, 29087512
- FASLG (Fas ligand): chromatin immunoprecipitation assay, electrophoretic mobility shift assay, inferred by curator [GTRD, HTRI, ORegAnno, ReMap, TRRUST]; PMID 29126285, 12496392, 26578589, 27924024, 29087512, 22900683
- FBF1 (Fas binding factor 1): chromatin immunoprecipitation assay, inferred by curator [GTRD, TRRUST]; PMID 10542249, 29087512, 27924024
- FOS (Fos proto-oncogene, AP-1 transcription factor subunit): chromatin immunoprecipitation assay, inferred by curator [FANTOM4_via_DoRothEA, GTRD, ReMap, TRED]; PMID 12213825, 11278638, 29126285, 20211142, 27924024, 17202159
- FOXF1 (forkhead box F1): chromatin immunoprecipitation assay, inferred by curator [FANTOM4_via_DoRothEA, GTRD, ReMap]; PMID 16144835, 29126285, 27924024, 20211142
- FURIN (furin, paired basic amino acid cleaving enzyme): chromatin immunoprecipitation assay, inferred by curator [GTRD, ReMap, TRED, TRRUST]; PMID 29126285, 27924024, 8132667, 17202159, 29087512
- GADD45G (growth arrest and DNA damage inducible gamma): chromatin immunoprecipitation assay, inferred by curator [GTRD, ReMap, TRED, TRRUST]; PMID 29126285, 11012671, 27924024, 17202159, 29087512
- GDF15 (growth differentiation factor 15): chromatin immunoprecipitation assay, inferred by curator [GTRD, ReMap, TRRUST]; PMID 29126285, 29087512, 24086573, 27924024
- GFER (growth factor, augmenter of liver regeneration): chromatin immunoprecipitation assay, electrophoretic mobility shift assay, inferred by curator [GTRD, HTRI, ReMap, TRRUST]; PMID 29126285, 20690902, 27924024, 29087512, 20382118, 22900683
- GNLY (granulysin): chromatin immunoprecipitation assay, inferred by curator [GTRD, ReMap, TRRUST]; PMID 29126285, 29087512, 12460196, 27924024
- GUCY2C (guanylate cyclase 2C): chromatin immunoprecipitation assay, inferred by curator [GTRD, ReMap, TRRUST]; PMID 19150388, 29126285, 10473624, 18583320, 27924024, 11111087 and 1 more
- HBB (hemoglobin subunit beta): chromatin immunoprecipitation assay, inferred by curator [GTRD, TRRUST]; PMID 29087512, 15833715, 27924024
- HMGCS1 (3-hydroxy-3-methylglutaryl-CoA synthase 1): chromatin immunoprecipitation assay, inferred by curator [GTRD, ReMap, TRED]; PMID 29126285, 27924024, 17202159
- HP (haptoglobin): chromatin immunoprecipitation assay, inferred by curator [GTRD, ReMap, TFactS_via_DoRothea, TRED, TRRUST]; PMID 29126285, 22761861, 27924024, 17202159, 16172914, 29087512 and 1 more
- HPX (hemopexin): chromatin immunoprecipitation assay, inferred by curator [GTRD, TRED]; PMID 27924024, 17202159
- HSD11B1 (hydroxysteroid 11-beta dehydrogenase 1): chromatin immunoprecipitation assay, inferred by curator [GTRD, TFactS_via_DoRothea]; PMID 19088256, 22761861, 27924024
- HSD17B8 (hydroxysteroid 17-beta dehydrogenase 8): chromatin immunoprecipitation assay, inferred by curator [HTRI, ReMap]; PMID 22900683, 29126285, 18852215
- HSD3B2 (hydroxy-delta-5-steroid dehydrogenase, 3 beta- and steroid delta-isomerase 2): chromatin immunoprecipitation assay, inferred by curator [GTRD, IntAct_via_DoRothEA]; PMID 27924024, 24635384, 24234451
- HSF1 (heat shock transcription factor 1): chromatin immunoprecipitation assay, inferred by curator [GTRD, ReMap, TRRUST]; PMID 11801594, 29087512, 29126285, 27924024
- ICAM1 (intercellular adhesion molecule 1): chromatin immunoprecipitation assay, inferred by curator [GTRD, ReMap, TRED]; PMID 29126285, 27924024, 17202159
- IGF1 (insulin like growth factor 1): chromatin immunoprecipitation assay, inferred by curator [GTRD, ReMap, TFactS_via_DoRothea]; PMID 22761861, 29126285, 27924024, 7708053
- IGF2 (insulin like growth factor 2): chromatin immunoprecipitation assay, inferred by curator [ReMap, TFactS_via_DoRothea, TRED]; PMID 17202159, 22761861, 7659086, 29126285
- IL10 (interleukin 10): chromatin immunoprecipitation assay, inferred by curator [GTRD, ReMap, TRED, TRRUST]; PMID 29126285, 27924024, 17202159, 12493739, 29087512
- IL12B (interleukin 12B): chromatin immunoprecipitation assay, inferred by curator [GTRD, IntAct_via_DoRothEA, TRED]; PMID 17202159, 25202013, 27924024, 24234451
- IL13 (interleukin 13): chromatin immunoprecipitation assay, inferred by curator [GTRD, TRRUST]; PMID 22981205, 29087512, 27924024
- IL17F (interleukin 17F): chromatin immunoprecipitation assay, inferred by curator [GTRD, TRED]; PMID 27924024, 17202159
- IL18BP (interleukin 18 binding protein): chromatin immunoprecipitation assay, inferred by curator [ReMap, TRED]; PMID 29126285, 17202159
- IL1A (interleukin 1 alpha): chromatin immunoprecipitation assay, inferred by curator [GTRD, TRED]; PMID 27924024, 17202159
- IL1B (interleukin 1 beta): chromatin immunoprecipitation assay, inferred by curator [GTRD, ReMap, TRED, TRRUST]; PMID 17386941, 29126285, 10383163, 27924024, 17202159, 29087512 and 1 more
- IL24 (interleukin 24): chromatin immunoprecipitation assay, inferred by curator [ReMap, TRED, TRRUST]; PMID 17202159, 29087512, 29126285, 10942517
- IL3 (interleukin 3): inferred by curator [TRED, TRRUST]; PMID 17202159, 29087512, 10453008
- IL4 (interleukin 4): chromatin immunoprecipitation assay, inferred by curator [GTRD, ReMap, TRED, TRRUST]; PMID 7594540, 29126285, 15048722, 27924024, 17202159, 29087512
- IL5 (interleukin 5): chromatin immunoprecipitation assay, inferred by curator [GTRD, ReMap, TRED, TRRUST]; PMID 29126285, 27924024, 17202159, 29087512, 10453008
- IL6 (interleukin 6): chromatin immunoprecipitation assay, inferred by curator [GTRD, ReMap, TRED, TRRUST]; PMID 29126285, 11120852, 8725624, 27924024, 17202159, 29087512 and 1 more
- INSR (insulin receptor): chromatin immunoprecipitation assay, inferred by curator [GTRD, ReMap, TRED, TRRUST]; PMID 29126285, 8288055, 27924024, 17202159, 29087512
- IRF4 (interferon regulatory factor 4): inferred by curator [TRRUST]; PMID 29087512, 19717648
- IRF9 (interferon regulatory factor 9): chromatin immunoprecipitation assay, inferred by curator [FANTOM4_via_DoRothEA, GTRD, ReMap]; PMID 29126285, 27924024, 20211142, 11312260
- ITGB2 (integrin subunit beta 2): chromatin immunoprecipitation assay, inferred by curator [GTRD, TRED]; PMID 27924024, 17202159
- LEP (leptin): chromatin immunoprecipitation assay, inferred by curator [GTRD, ReMap, TRED]; PMID 29126285, 27924024, 17202159
- MAD1L1 (mitotic arrest deficient 1 like 1): chromatin immunoprecipitation assay, inferred by curator [GTRD, ReMap, TRRUST]; PMID 29087512, 29126285, 27924024, 21345218
- MEFV (MEFV innate immunity regulator, pyrin): chromatin immunoprecipitation assay, inferred by curator [GTRD, ReMap, TRED]; PMID 29126285, 27924024, 17202159
- MIA (MIA SH3 domain containing): chromatin immunoprecipitation assay, inferred by curator [GTRD, ReMap, TRED]; PMID 29126285, 27924024, 17202159
- MMP1 (matrix metallopeptidase 1): chromatin immunoprecipitation assay, inferred by curator [GTRD, ReMap, TRRUST]; PMID 27924024, 29087512, 29126285, 19723873
- MT-CO2 (mitochondrially encoded cytochrome c oxidase II): chromatin immunoprecipitation assay, electrophoretic mobility shift assay, inferred by curator [GTRD, HTRI]; PMID 18367585, 27924024, 22900683
- NOS2 (nitric oxide synthase 2): chromatin immunoprecipitation assay, inferred by curator [GTRD, ReMap, TRED]; PMID 29126285, 27924024, 17202159
- OTC (ornithine transcarbamylase): inferred by curator [TRED]; PMID 17202159
- OXTR (oxytocin receptor): chromatin immunoprecipitation assay, inferred by curator [GTRD, ReMap, TRRUST]; PMID 29087512, 21734268, 29126285, 27924024
- PBX1 (PBX homeobox 1): chromatin immunoprecipitation assay, inferred by curator [GTRD, TRRUST]; PMID 10455153, 29087512, 27924024
- PCK2 (phosphoenolpyruvate carboxykinase 2, mitochondrial): chromatin immunoprecipitation assay, inferred by curator [GTRD, ReMap, TRRUST]; PMID 29087512, 8093246, 29126285, 27924024
- PLAC1 (placenta associated 1): chromatin immunoprecipitation assay, inferred by curator [GTRD, TRRUST]; PMID 27924024, 29087512, 19652226
- POU5F1 (POU class 5 homeobox 1): inferred by curator [TRED]; PMID 17202159
- PPARG (peroxisome proliferator activated receptor gamma): chromatin immunoprecipitation assay, inferred by curator [GTRD, ReMap, TRED]; PMID 29126285, 27924024, 17202159
- PRDM1 (PR/SET domain 1): chromatin immunoprecipitation assay, inferred by curator [GTRD, ReMap, TRRUST]; PMID 29087512, 29126285, 27924024, 19717648
- PRG2 (proteoglycan 2, pro eosinophil major basic protein): chromatin immunoprecipitation assay, inferred by curator [GTRD, ReMap, TRED]; PMID 29126285, 27924024, 17202159
- PRL (prolactin): chromatin immunoprecipitation assay, inferred by curator [ReMap, TRED, TRRUST]; PMID 17202159, 29087512, 10455153, 29126285
- PRSS50 (serine protease 50): chromatin immunoprecipitation assay, inferred by curator [GTRD, TRRUST]; PMID 18462069, 29087512, 27924024
- PTGS1 (prostaglandin-endoperoxide synthase 1): chromatin immunoprecipitation assay, inferred by curator [GTRD, TRED]; PMID 27924024, 17202159
- PTGS2 (prostaglandin-endoperoxide synthase 2): chromatin immunoprecipitation assay, electrophoretic mobility shift assay, inferred by curator [GTRD, HTRI, ReMap, TFactS_via_DoRothea, TRED, TRRUST]; PMID 20506344, 18820298, 18367585, 29126285, 10956548, 11278846 and 10 more
- PTPN13 (protein tyrosine phosphatase non-receptor type 13): chromatin immunoprecipitation assay, inferred by curator [GTRD, ReMap, TRRUST]; PMID 29126285, 29087512, 11696979, 27924024
- S100A9 (S100 calcium binding protein A9): chromatin immunoprecipitation assay, electrophoretic mobility shift assay, inferred by curator [GTRD, HTRI, ReMap, TRRUST]; PMID 29126285, 9706399, 27924024, 29087512, 22900683
- SAA1 (serum amyloid A1): chromatin immunoprecipitation assay, inferred by curator [GTRD, ReMap, TFactS_via_DoRothea, TRED, TRRUST]; PMID 29126285, 12410800, 22761861, 27924024, 17202159, 29087512
- SAA2 (serum amyloid A2): chromatin immunoprecipitation assay, inferred by curator [GTRD, ReMap, TRED, TRRUST]; PMID 29126285, 8244997, 27924024, 17202159, 29087512
- SFTPD (surfactant protein D): chromatin immunoprecipitation assay, inferred by curator [GTRD, TRED, TRRUST]; PMID 17202159, 29087512, 11912209, 27924024
- SH2D3C (SH2 domain containing 3C): chromatin immunoprecipitation assay, inferred by curator [GTRD, ReMap, TRED]; PMID 29126285, 27924024, 17202159
- SLC10A1 (solute carrier family 10 member 1): chromatin immunoprecipitation assay, inferred by curator [GTRD, ReMap, TFactS_via_DoRothea, TRRUST]; PMID 29126285, 22761861, 27924024, 14701722, 29087512, 11031103
- SLC19A1 (solute carrier family 19 member 1): chromatin immunoprecipitation assay, electrophoretic mobility shift assay, inferred by curator [GTRD, HTRI, TRRUST]; PMID 29087512, 22900683, 15652157, 27924024
- SLC5A8 (solute carrier family 5 member 8): chromatin immunoprecipitation assay, inferred by curator [GTRD, TRRUST]; PMID 20082847, 29087512, 27924024
- SMAD3 (SMAD family member 3): chromatin immunoprecipitation assay, inferred by curator [GTRD, ReMap, TRED]; PMID 29126285, 27924024, 17202159
- SMAD4 (SMAD family member 4): chromatin immunoprecipitation assay, inferred by curator [GTRD, ReMap, TRED]; PMID 29126285, 27924024, 17202159
- SOD1 (superoxide dismutase 1): chromatin immunoprecipitation assay, inferred by curator [GTRD, ReMap, TRED]; PMID 29126285, 27924024, 17202159
- SPINK1 (serine peptidase inhibitor Kazal type 1): inferred by curator [TRED]; PMID 17202159
- ST6GAL1 (ST6 beta-galactoside alpha-2,6-sialyltransferase 1): chromatin immunoprecipitation assay, inferred by curator [GTRD, ReMap, TFactS_via_DoRothea]; PMID 22761861, 29126285, 27924024, 1737800
- STAR (steroidogenic acute regulatory protein): chromatin immunoprecipitation assay, electrophoretic mobility shift assay, inferred by curator [GTRD, HTRI, IntAct_via_DoRothEA, ReMap, TRRUST]; PMID 19150388, 29126285, 24234451, 10473624, 18583320, 24635384 and 4 more
- TF (transferrin): chromatin immunoprecipitation assay, inferred by curator [GTRD, ReMap, TRED]; PMID 29126285, 27924024, 17202159
- TFF3 (trefoil factor 3): chromatin immunoprecipitation assay, inferred by curator [GTRD, ReMap, TRRUST]; PMID 12297725, 29087512, 29126285, 27924024
- TGFB1 (transforming growth factor beta 1): chromatin immunoprecipitation assay, inferred by curator [GTRD, TRED]; PMID 27924024, 17202159
- TNF (tumor necrosis factor): chromatin immunoprecipitation assay, inferred by curator [GTRD, TRED, TRRUST]; PMID 10629048, 9566900, 27924024, 17202159, 29087512
- TNFAIP6 (TNF alpha induced protein 6): DNase I footprinting, chromatin immunoprecipitation assay, electrophoretic mobility shift assay, inferred by curator [GTRD, HTRI, ReMap, TRED, TRRUST]; PMID 29126285, 7935377, 27924024, 7876106, 17202159, 29087512 and 1 more
- TOP1 (DNA topoisomerase I): chromatin immunoprecipitation assay, inferred by curator [GTRD, ReMap, TRED, TRRUST]; PMID 29126285, 8524227, 27924024, 17202159, 29087512
- TRIM26 (tripartite motif containing 26): chromatin immunoprecipitation assay, inferred by curator [GTRD, ReMap, TRED]; PMID 29126285, 27924024, 17202159
- UGT1A10 (UDP glucuronosyltransferase family 1 member A10): inferred by curator [TRED]; PMID 17202159
- XBP1 (X-box binding protein 1): chromatin immunoprecipitation assay, inferred by curator [GTRD, ReMap, TRRUST]; PMID 29087512, 29126285, 27924024, 19717648
